Organism: Mus musculus
Source: Gene Ontology annotations
Aspect: biological process
Evidence codes: IDA direct assay; IEA electronic annotation; IGI genetic interaction; IMP mutant phenotype

Genes annotated directly (20):
- Bmp4 (bone morphogenetic protein 4): acts upstream of or within, IDA (occurs in neural tube) PMID:15218525
- Fkbp8 (FK506 binding protein 8): acts upstream of or within, IMP (occurs in tail neural tube) PMID:18003640; IDA (occurs in neural tube) PMID:18590716; IGI with Kif3a (occurs in neural tube) PMID:18590716; IGI with Gli2 (occurs in neural tube) PMID:18590716; 1 more
- Foxa1 (forkhead box A1): acts upstream of or within, IGI with Foxa2 (occurs in notochord) PMID:23383217
- Foxa2 (forkhead box A2): acts upstream of or within, IDA (occurs in neural tube) PMID:18590716; IGI with Foxa1 (occurs in notochord) PMID:23383217; IGI with Gsc (occurs in neural tube) PMID:9226455
- Gas1 (growth arrest specific 1): acts upstream of or within, IMP (occurs in neural tube) PMID:17504940; IGI with Shh (occurs in neural tube) PMID:17504941; IMP (occurs in neural tube) PMID:17504941
- Gli2 (GLI-Kruppel family member GLI2): acts upstream of or within, IMP (occurs in neural tube) PMID:18590716; IMP (occurs in neural tube) PMID:19286674; IDA (occurs in diencephalon floor plate) PMID:9247260; IDA (occurs in hindbrain) PMID:9247260
- Gsc (goosecoid homeobox): acts upstream of or within, IGI with Foxa2 (occurs in neural tube) PMID:9226455
- Kif3a (kinesin family member 3A): acts upstream of or within, IGI with Fkbp8 (occurs in neural tube) PMID:18590716; IGI with Gli2 (occurs in neural tube) PMID:18590716; IMP (occurs in neural tube) PMID:18590716; IMP (occurs in neural tube) PMID:19286674 | involved in, IMP PMID:21209331
- Mnx1 (motor neuron and pancreas homeobox 1): acts upstream of or within, IDA (occurs in neural tube) PMID:18590716
- Pax7 (paired box 7): acts upstream of or within, IDA (occurs in neural tube) PMID:18590716
- Psen1 (presenilin 1): acts upstream of or within, IGI with Psen2 PMID:10557208 | involved in, IEA
- Psen2 (presenilin 2): acts upstream of or within, IGI with Psen1 PMID:10557208 | involved in, IEA
- Ptch1 (patched 1): acts upstream of or within, IMP (occurs in future midbrain neural fold) PMID:9262482; IMP (occurs in future prosencephalon neural fold) PMID:9262482; IMP (occurs in anterior pro-rhombomere neural fold) PMID:9262482; IMP (occurs in posterior pro-rhombomere neural fold) PMID:9262482; 7 more
- Rab23 (RAB23, member RAS oncogene family): involved in, IMP PMID:7720556
- Rnf220 (ring finger protein 220): acts upstream of or within, IMP PMID:30177510
- Shh (sonic hedgehog signaling molecule): acts upstream of or within, IDA PMID:17442700; IGI with Gas1 (occurs in neural tube) PMID:17504941; IDA (occurs in neural tube) PMID:18590716 | involved in, IMP PMID:21209331
- Smo (smoothened, frizzled class receptor): acts upstream of or within, IMP (occurs in neural tube) PMID:18590716
- Tctn1 (tectonic family member 1): acts upstream of or within, IMP (occurs in neural tube floor plate) PMID:16357211
- Tulp3 (TUB like protein 3): acts upstream of or within, IMP PMID:19286674
- Wnt3a (WNT family member 3A): acts upstream of or within, IMP (occurs in neural tube) PMID:8299937

GO term: dorsal/ventral neural tube patterning
The process in which the neural tube is regionalized in the dorsoventral axis.
Identifier: GO:0021904
Synonyms: dorsal-ventral neural tube patterning; dorsoventral neural tube patterning
Parent terms: is a dorsal/ventral pattern formation; part of neural tube patterning
